Gene list: COGNITIVE ABILITY
Species: Homo sapiens
Database: Enrichr library GWAS Catalog 2025
Set type: genes mapped to variants associated with a trait
Resource: https://www.ebi.ac.uk/gwas

Genes (35):
AFF3, APBA1, ATXN2L, BCL11A, CDC14B, DCC, DPP4, ELOVL3, EXOC4, FAM193A, GPC5, GPD2, HCRTR1, IVD, JMJD1C, KANSL1, MAPT, MED27, MEF2C, NEGR1, NR1D2, PDE1C, PEF1, PHETA2, PITX3,
SEH1L, SH2B1, SLC22A23, SORCS3, SORT1, ST3GAL3, STAU1, SYPL2, TET2, ZNF638
